# response to unfolded protein

Organism: Mus musculus
Source: Gene Ontology annotations
Aspect: biological process
Evidence codes: IEA electronic annotation; IMP mutant phenotype; ISO sequence orthology; ISS sequence or structural similarity; NAS non-traceable author statement; TAS traceable author statement

Any process that results in a change in state or activity of a cell or an organism (in terms of movement, secretion, enzyme production, gene expression, etc.) as a result of an unfolded protein stimulus.

Genes annotated directly (18):
- Comp (cartilage oligomeric matrix protein): acts upstream of or within, IMP PMID:17588960
- Ddit3 (DNA-damage inducible transcript 3): involved in, IEA; ISO
- Derl1 (Der1-like domain family, member 1): acts upstream of or within, ISO
- Elp6 (elongator acetyltransferase complex subunit 6): acts upstream of or within, IMP PMID:27715390
- Epg5 (ectopic P-granules 5 autophagy tethering factor): acts upstream of or within, IMP PMID:27715390; IMP PMID:31628468
- Erp44 (endoplasmic reticulum protein 44): acts upstream of or within, ISO PMID:11847130 | involved in, ISS; IEA; ISO
- Gorasp2 (golgi reassembly stacking protein 2): acts upstream of or within, IMP (occurs in macrophage) PMID:30880003
- Hsp90aa1 (heat shock protein 90, alpha (cytosolic), class A member 1): involved in, TAS PMID:12855682
- Hspa1a (heat shock protein family A (Hsp70) member 1A): involved in, ISS; ISO
- Hspa4l (heat shock protein 4 like): involved in, ISS
- Hspb1 (heat shock protein family B (small) member 1): involved in, NAS PMID:10859165
- Hspd1 (heat shock protein 1 (chaperonin)): involved in, IEA; ISO
- Hsph1 (heat shock 105kDa/110kDa protein 1): involved in, TAS PMID:9931472
- Stt3b (STT3, subunit of the oligosaccharyltransferase complex, homolog B (S. cerevisiae)): involved in, ISS; ISO
- Syvn1 (synovial apoptosis inhibitor 1, synoviolin): acts upstream of or within, ISO PMID:12459480
- Tram1 (translocating chain-associating membrane protein 1): involved in, ISS; IEA; ISO
- Umod (uromodulin): acts upstream of or within, IMP PMID:29145399
- Upf2 (UPF2 regulator of nonsense transcripts homolog (yeast)): acts upstream of or within, ISO

Genes annotated directly: involved in, IEA (6):
Dnajb5, Herpud1, Jkampl, Prkn, Crebrf, Jkamp

Further genes annotated to more specific terms (79):
Eif2s1, Ptpn1, Hspb8, Tm7sf3, Dnajc3, Ermp1, Ero1b, Rtcb, Yod1, Aatf, Sirt1, Hsf1, Eif2ak3, Atf6b, Ifng, Manf, Cdk5rap3, Akt1, Serp2, Dnajc10, Agr2, Ero1a, Optn, Pmp22, Bhlha15,
Stub1, Atf6, Ppp1r15a, Daxx, Herpud2, Casp12, Derl2, Prnp, Derl3, Hspa5, Xbp1, Tmed2, Stat3, Amfr, Vapb, Pias2, Erlec1, Rnf7l, Rhbdd1, Eif2ak4, Ern1, Rnf7, Bag3, Serp1, Atf3,
Ccnd1, Edem3, Pacrg, Os9, Tmbim6, Nfe2l2, Zbtb8os, Stc2, Ern2, Parp16, Asb11, Tmbim4, Cul5, Atf4, Parp8, Pdia6, Creb3, Tbl2, Tmtc4, Selenos, Edem2, Parp6, Bfar, Rpap2, Abcb10,
Wfs1, Eif2ak2, Qrich1, Creb3l1

Identifier: GO:0006986
Parent terms: is a response to topologically incorrect protein
Child terms with annotated genes: cellular response to unfolded protein (85)
